Conus obscurus: curated Gene Ontology annotations
Source: UniProt-GOA
Evidence codes: EXP inferred from experiment

extracellular region (cellular component, GO:0005576)
- P0C1W8 (Alpha-conotoxin OIVB): located in, EXP PMID:15659611
- P0DQY1 (Alpha-conotoxin OIB): located in, EXP PMID:36292948
- P0DQY0 (Alpha-conotoxin OI): located in, EXP PMID:36292948
